# 46, XX Testicular Disorders of Sex Development

Organism: Homo sapiens
Source: DisGeNET, curated associations
Class: Congenital Abnormality

Associated genes (4):
- SOX9 (SRY-box transcription factor 9): score 0.37; ORPHANET; 1 papers
- NR0B1 (nuclear receptor subfamily 0 group B member 1): score 0.31; ORPHANET; 1 papers
- NR5A1 (nuclear receptor subfamily 5 group A member 1): score 0.31; ORPHANET; 1 papers
- SOX3 (SRY-box transcription factor 3): score 0.31; ORPHANET; 2 papers

UMLS: C2936419
